Organism: Homo sapiens
Source: Human Reference Atlas ASCT+B tables
Organ: placenta full term
References: doi:10.1016/0198-8859(93)90138-Q; doi:10.1016/j.jim.2003.03.001; doi:10.1053/plac.2000.0559; doi:10.1095/biolreprod.106.055244; PMID:8804361

Gene markers (4):
KRT7, PLAC8, MCAM, HLA-G

Cell type: interstitial extravillous trophoblast, placenta full term
Located in: basal plate
